GO term: positive regulation of dendritic cell apoptotic process
Species: Rattus norvegicus
Database: Gene Ontology annotations
Description: Any process that activates or increases the frequency, rate or extent of dendritic cell apoptotic process.
Identifier: GO:2000670
Parent terms: is a positive regulation of leukocyte apoptotic process; is a regulation of dendritic cell apoptotic process
Regulates: positively regulates dendritic cell apoptotic process
Aspect: biological process
Evidence codes: ISO sequence orthology; ISS sequence or structural similarity

Genes annotated directly (4):
- Jak3 (Janus kinase 3): involved in, ISO
- Lgals5 (galectin 5): involved in, ISO
- Rapgef2 (Rap guanine nucleotide exchange factor 2): involved in, ISS; ISO
- Lyn (LYN proto-oncogene, Src family tyrosine kinase): involved in, ISS; ISO
